Set: RIN2 syndrome ORPHA:217335
Species: Homo sapiens
Database: Enrichr library Orphanet Augmented 2021
Set type: genes associated with a disease
Resource: http://www.orphadata.org/

Genes (101):
DOCK1, AHNAK2, ABCC3, HTRA1, ADAM9, EMP1, PLXNA2, ASPH, HNMT, AXL, KIFC3, CUEDC1, LPAR1, ARHGAP24, CAST, WLS, CCDC80, PLPP3, GSN, PRSS23, MITF, LRP1, LAMB2, RNF217, F3,
EPAS1, NRP1, SSPN, IGFBP7, UACA, MYOF, IL13RA1, ABLIM3, SMPDL3A, HRH1, PARVA, TIMP2, TM4SF1, RASAL2, CYBRD1, PDGFC, CST3, SGMS2, CAPN2, NRP2, PLSCR4, PLA2R1, ITPRIPL2, LTBR, THBD,
FOSL2, TBC1D9, TLR4, MGLL, MMP14, CHMP3, KIF13A, ITGB5, LTBP2, FAM20C, TNS3, FNDC3B, SRPX2, RIN2, TGFBI, CCDC149, SYNPO, FAP, IL6ST, PDLIM5, ARHGEF10L, PDK4, INHBA, THBS1, ARPIN,
SEMA3C, LPP, SEPTIN10, PALLD, WDFY3, DAB2, RBMS2, CRIM1, IL1R1, KLF4, FKBP9, NNMT, ABCA1, TNS1, CTSB, RGL1, PXDC1, TGM2, GASK1B, SIRPA, FAM114A1, PID1, SASH1, FCHO2, SCARB2,
CCDC9B
